Phenotype: abnormal umami taste sensitivity
Species: Mus musculus
Database: Mouse Genome Informatics, Mammalian Phenotype annotations of single-gene genotypes
Description: changes in the ability to perceive a particular flavor or suggestion of something umami (savory) by the chemoreceptors of the gustatory system
Identifier: MP:0004213
Parent terms: is a abnormal taste sensitivity

Genes whose perturbation gives this phenotype (7):
- Calhm3 (calcium homeostasis modulator 3): Calhm3<em1Jkf>/Calhm3<em1Jkf> PMID:29681531
- Gnat3 (G protein subunit alpha transducin 3): Gnat3<tm1Rfm>/Gnat3<tm1Rfm> PMID:15342734
- Pou2f3 (POU domain, class 2, transcription factor 3): Pou2f3<tm1Abek>/Pou2f3<tm1Abek> PMID:21572433
- Rgs21 (regulator of G-protein signalling 21): Rgs21<tm1.2Dski>/Rgs21<tm1.2Dski> PMID:29701767
- Tas1r1 (taste receptor, type 1, member 1): Tas1r1<tm1Csz>/Tas1r1<tm1Csz> PMID:14636554
- Tas1r3 (taste receptor, type 1, member 3): Tas1r3<tm1Rfm>/Tas1r3<tm1Rfm> PMID:12869700; Tas1r3<tm1Csz>/Tas1r3<tm1Csz> PMID:14636554
- Trpm5 (transient receptor potential cation channel, subfamily M, member 5): Trpm5<tm1Sdmk>/Trpm5<tm1Sdmk> PMID:15738181
